Organism: Homo sapiens
Source: Human Phenotype Ontology gene annotations

Genes with this phenotype in their diseases (4):
- CRYGC (crystallin gamma C): cataract 2, multiple types (OMIM:604307)
- GJA5 (gap junction protein alpha 5): chromosome 1q21.1 deletion syndrome (OMIM:612474, 1/21)
- GJA8 (gap junction protein alpha 8): chromosome 1q21.1 deletion syndrome (OMIM:612474, 1/21)
- CRYBB2 (crystallin beta B2): cataract 3 multiple types (OMIM:601547)

Phenotype: Nuclear pulverulent cataract
A type of nuclear cataract involving congenital dust-like (pulverulent) opacity of the embryonal and fetal nucleus.
Identifier: HP:0010698
Synonyms: cataracta pulverulenta centralis; Central pulverulent cataract; Coppock-like cataract; Pulverulent nuclear cataract
Parent terms: is a Pulverulent cataract; is a Nuclear punctate cataract
